DGAT1 messenger RNA (DGAT1 mRNA)
Therapeutic Target Database, literature-reported target

Gene: DGAT1
Synonyms: Retinol O-fatty-acyltransferase (mRNA); Diglyceride acyltransferase (mRNA); Diacylglycerol O-acyltransferase 1 (mRNA); DGAT (mRNA); Acyl-CoA retinol O-fatty-acyltransferase (mRNA); ARAT (mRNA); AGRP1 (mRNA); ACAT-related gene product 1 (mRNA)
Class: mRNA target
EC number: EC 2.3.1.20
Function: In contrast to DGAT2 it is not essential for survival. May be involved in VLDL (very low density lipoprotein) assembly. In liver, plays a role in esterifying exogenous fatty acids to glycerol. Functions as the major acyl-CoA retinol acyltransferase (ARAT) in the skin, where it acts to maintain retinoid homeostasis and prevent retinoid toxicity leading to skin and hair disorders. Catalyzes the terminal and only committed step in triacylglycerol synthesis by using diacylglycerol and fatty acyl CoA as substrates.

Drugs by highest clinical status
Investigative: ISIS 191731; ISIS 191756; ISIS 191755; ISIS 191759; ISIS 191761; ISIS 191729
